positive regulation of macrophage differentiation
Homo sapiens, miEAA, miRPathDB GO Biological process mature

microRNAs (5):
hsa-miR-146a-5p hsa-miR-21-5p hsa-miR-29b-3p hsa-miR-590-5p hsa-miR-675-5p
